Organism: Mus musculus
Source: miEAA, GO Annotations indirect mature

microRNAs (114):
mmu-miR-5101, mmu-miR-23a-5p, mmu-miR-21a-5p, mmu-miR-344d-3p, mmu-miR-5098, mmu-miR-152-3p, mmu-miR-1192, mmu-miR-466f-5p, mmu-miR-26a-5p, mmu-miR-217-5p, mmu-miR-466l-3p, mmu-miR-199b-3p, mmu-miR-486a-5p, mmu-miR-451a, mmu-miR-410-3p, mmu-miR-466p-3p, mmu-miR-466k, mmu-miR-144-3p, mmu-miR-467g, mmu-miR-466c-3p, mmu-miR-669n, mmu-miR-687, mmu-miR-5135, mmu-let-7b-5p, mmu-miR-466b-3p,
mmu-miR-30e-5p, mmu-miR-214-3p, mmu-miR-335-3p, mmu-miR-466n-5p, mmu-miR-466d-3p, mmu-miR-509-5p, mmu-miR-136-5p, mmu-miR-297c-5p, mmu-miR-669j, mmu-miR-15a-5p, mmu-miR-494-3p, mmu-miR-495-3p, mmu-miR-365-3p, mmu-miR-342-3p, mmu-miR-216a-5p, mmu-miR-329-3p, mmu-miR-582-5p, mmu-miR-24-3p, mmu-miR-124-3p, mmu-miR-324-3p, mmu-miR-20a-5p, mmu-miR-301a-3p, mmu-miR-466l-5p, mmu-miR-466e-3p, mmu-miR-340-5p,
mmu-miR-223-3p, mmu-miR-26b-5p, mmu-miR-9-5p, mmu-miR-344e-3p, mmu-miR-139-5p, mmu-miR-149-5p, mmu-miR-34b-5p, mmu-miR-7b-5p, mmu-miR-1195, mmu-miR-374b-5p, mmu-miR-1264-3p, mmu-miR-466m-5p, mmu-miR-369-3p, mmu-miR-466i-5p, mmu-miR-669m-3p, mmu-miR-466q, mmu-miR-696, mmu-miR-466i-3p, mmu-miR-466h-5p, mmu-miR-539-5p, mmu-miR-3474, mmu-miR-706, mmu-miR-297b-5p, mmu-miR-362-5p, mmu-miR-205-5p,
mmu-miR-466n-3p, mmu-miR-669m-5p, mmu-miR-466j, mmu-miR-665-3p, mmu-miR-425-5p, mmu-miR-3089-5p, mmu-miR-541-5p, mmu-miR-1199-5p, mmu-miR-592-5p, mmu-miR-19a-3p, mmu-miR-1306-5p, mmu-miR-5107-5p, mmu-miR-17-5p, mmu-miR-18a-5p, mmu-miR-568, mmu-miR-488-3p, mmu-miR-19b-3p, mmu-miR-471-3p, mmu-miR-327, mmu-miR-181a-5p, mmu-miR-301b-3p, mmu-miR-466d-5p, mmu-miR-129-5p, mmu-miR-758-3p, mmu-miR-377-3p,
mmu-miR-3473a, mmu-miR-542-3p, mmu-miR-148a-3p, mmu-miR-199a-3p, mmu-miR-466a-3p, mmu-miR-297a-5p, mmu-miR-511-3p, mmu-miR-362-3p, mmu-miR-760-5p, mmu-miR-3100-3p, mmu-miR-499-5p, mmu-miR-297b-3p, mmu-miR-669i, mmu-miR-448-3p

microRNA set: adult behavior (GO:0030534)
